UACAAAG
Homo sapiens, miEAA, miRBase Seed family mature

microRNAs (2):
- hsa-miR-524-5p
- hsa-miR-520d-5p
